abnormality of the hypothalamus-pituitary axis
Homo sapiens, Harmonizome dataset HPO Gene-Disease Associations

Abnormality of the pituitary gland (also known as hypophysis), which is an endocrine gland that protrudes from the bottom of the hypothalamus at the base of the brain. The pituitary gland secretes the hormones ACTH, TSH, PRL, GH, endorphins, FSH, LH, oxytocin, and antidiuretic hormone. The secretion of hormones from the anterior pituitary is under the strict control of hypothalamic hormones, and the posterior pituitary is essentially an extension of the hypothalamus, so that hypothalamus and pituitary gland may be regarded as a functional unit. (Human Phenotype Ontology, HP_0000864)

Link: http://compbio.charite.de/hpoweb/showterm?id=HP:0000864
Set type: phenotype
Association: gene-phenotype associations by mapping disease genes to disease phenotypes
Measurement: association by data aggregation

Genes (165):
CYP11A1, PTCH1, FOXL2, FANCC, LHX4, FANCE, SIX3, PROP1, SOX2, RAD51C, FANCL, PAX8, PRKCA, ERCC4, CPLANE1, SLCO2A1, CEP41, SLX4, MT-ATP8, MT-TF, ARL13B, SOX10, NDN, WDR11, FEZF1,
SPRY4, SSTR5, SLC29A3, SMARCAL1, INSR, CEP57, DCAF17, PROK2, GMPPA, HPGD, TP63, OFD1, EDA2R, STAG3, RPGRIP1L, GLI2, CEP290, SNRPN, MT-TQ, BRIP1, ALMS1, STAT5B, TBX19, AGPAT2, ANK1,
SIX6, ARNT2, MT-TS1, RRM2B, KISS1R, FMR1, FGF8, LHX3, LEPR, ANOS1, FANCA, H19, SEMA3A, B9D1, HFM1, RNF216, CDKN1C, GNAS, NPHP1, MT-ND1, SLC16A2, IL17RD, TMEM237, FANCD2, MT-CO1,
SOX3, CRH, BSCL2, PNPLA6, PTPN22, TCTN2, MT-CO3, POMC, TRH, CTLA4, DUSP6, FOXC1, AAAS, GHRHR, FANCG, HLA-DPB1, MT-TL1, INPP5E, PALB2, BTK, SEMA3E, TBX3, CC2D2A, KIF7, PITX2,
TCTN3, WASHC5, PRKAR1A, BRCA2, CDKN2C, ZNF423, BMP4, MT-ND4, CSPP1, MT-TH, MEN1, SHH, TSHR, OTX2, AHI1, VPS13B, CNBP, TACR3, SECISBP2, TCTN1, FANCI, PRTN3, NSMF, TMEM216, HSD17B4,
EDA, MT-TS2, FANCF, AR, HBB, MT-CO2, FGFR1, AVP, FLRT3, TMEM231, MKS1, CDKN1A, STUB1, CHD7, TMCO1, HESX1, B3GLCT, FSHR, MT-ND6, FANCB, AIP, THRB, TMEM138, GLI3, POU1F1,
HS6ST1, MT-TW, FGF17, FOS, CDKN2B, TMEM67, FANCM, LHCGR, MT-ND5, NKX2-1, CAV1, CDKN1B, PDE6D, GH1, PROKR2
